Disease: 46,XX sex reversal 4
Species: Rattus norvegicus
Database: Alliance of Genome Resources disease annotations
Description: A 46,XX sex reversal that has material basis in heterozygous mutation in the NR5A1 gene on chromosome 9q33.3.
Identifier: DOID:0111764
Synonyms: SRXX4
Parent terms: is a autosomal dominant disease; is a 46,XX sex reversal
Evidence codes: IEA electronic annotation

Associated genes (1):
- Nr5a1 (nuclear receptor subfamily 5, group A, member 1): implicated via orthology, IEA based on NR5A1 (Hsa)
